SLC38A9
Homo sapiens, miEAA, miRTarBase mature

microRNAs (72):
hsa-miR-106a-3p, hsa-miR-122-5p, hsa-miR-125a-3p, hsa-miR-1264, hsa-miR-129-5p, hsa-miR-1304-3p, hsa-miR-130a-3p, hsa-miR-130b-3p, hsa-miR-145-3p, hsa-miR-183-5p, hsa-miR-1911-5p, hsa-miR-1972, hsa-miR-1976, hsa-miR-2113, hsa-miR-24-1-5p, hsa-miR-24-2-5p, hsa-miR-301a-3p, hsa-miR-301b-3p, hsa-miR-3135b, hsa-miR-3194-5p, hsa-miR-330-3p, hsa-miR-3652, hsa-miR-3654, hsa-miR-3666, hsa-miR-3675-3p,
hsa-miR-371a-5p, hsa-miR-371b-5p, hsa-miR-372-5p, hsa-miR-373-5p, hsa-miR-3934-5p, hsa-miR-4295, hsa-miR-4430, hsa-miR-4474-5p, hsa-miR-4520-3p, hsa-miR-454-3p, hsa-miR-4638-3p, hsa-miR-4659a-3p, hsa-miR-4659b-3p, hsa-miR-4661-3p, hsa-miR-4695-3p, hsa-miR-4722-3p, hsa-miR-4755-3p, hsa-miR-4772-3p, hsa-miR-4775, hsa-miR-4778-3p, hsa-miR-488-5p, hsa-miR-500a-5p, hsa-miR-501-5p, hsa-miR-5010-3p, hsa-miR-504-3p,
hsa-miR-5197-5p, hsa-miR-519d-5p, hsa-miR-548aa, hsa-miR-548ap-3p, hsa-miR-548as-3p, hsa-miR-548at-3p, hsa-miR-548ay-3p, hsa-miR-548t-3p, hsa-miR-551b-5p, hsa-miR-564, hsa-miR-605-5p, hsa-miR-616-5p, hsa-miR-6727-3p, hsa-miR-6736-3p, hsa-miR-6747-3p, hsa-miR-6787-3p, hsa-miR-6835-3p, hsa-miR-6875-3p, hsa-miR-6890-3p, hsa-miR-764, hsa-miR-8063, hsa-miR-8086
